Pentose phosphate pathway
Homo sapiens, EHMN, ConsensusPathDB

Genes (29):
ALDOB, CD38, H6PD, NUP107, NUP133, NUP153, NUP155, NUP160, NUP188, NUP205, NUP210, NUP210L, NUP214, NUP35, NUP37, NUP42, NUP43, NUP50, NUP54, NUP58, NUP62, NUP62CL, NUP85, NUP88, NUP93,
NUP98, RANBP2, TKTL1, TRPM2
